Organism: Rattus norvegicus
Source: Alliance of Genome Resources disease annotations
Evidence codes: IEA electronic annotation

Associated genes (1):
- Dpp6 (dipeptidyl peptidase like 6): implicated via orthology, IEA based on DPP6 (Hsa)

Disease: autosomal dominant intellectual developmental disorder 33
An autosomal dominant intellectual developmental disorder that has material basis in an autosomal dominant mutation of the DPP6 gene on chromosome 7q36.2.
Identifier: DOID:0070063
Synonyms: autosomal dominant intellectual disability 33; autosomal dominant mental retardation 33; autosomal dominant non-syndromic intellectual disability 33; MRD33
Parent terms: is a autosomal dominant intellectual developmental disorder
